Compound: DETROTHYRONINE
Species: Homo sapiens
Database: Probes & Drugs

Targets (13):
- THRB (thyroid hormone receptor beta): biochemical pActivity 9.59; cellular pActivity 8.46
- GRIN1 (glutamate ionotropic receptor NMDA type subunit 1): biochemical pActivity 5.82
- THRA (thyroid hormone receptor alpha): biochemical pActivity 9.62
- GRIN2B (glutamate ionotropic receptor NMDA type subunit 2B): biochemical pActivity 5.82
- GRIN3A (glutamate ionotropic receptor NMDA type subunit 3A): biochemical pActivity 5.82
- GRIN3B (glutamate ionotropic receptor NMDA type subunit 3B): biochemical pActivity 5.82
- GRIN2D (glutamate ionotropic receptor NMDA type subunit 2D): biochemical pActivity 5.82
- LMNA (lamin A/C): biochemical pActivity 4.9
- GRIN2A (glutamate ionotropic receptor NMDA type subunit 2A): biochemical pActivity 5.82
- CYP2D6 (cytochrome P450 family 2 subfamily D member 6 (gene/pseudogene)): biochemical pActivity 4.9
- TSHR (thyroid stimulating hormone receptor): biochemical pActivity 4.8
- GRIN2C (glutamate ionotropic receptor NMDA type subunit 2C): biochemical pActivity 5.82
- LEF: biochemical pActivity 5.6
